Disease: dengue hemorrhagic fever
Species: Danio rerio
Database: Alliance of Genome Resources disease annotations
Description: A dengue disease that occurs when a person experiences a second infection with a heterologous Dengue virus (Orthoflavivirus denguei) serotype, which is transmitted by Aedes mosquito bite. The infection has symptom hemorrhagic lesions of the skin, has symptom thrombocytopenia, has symptom reduction in the fluid part of the blood, and has symptom high fever. Four distinct Dengue virus serotypes have been identified.
Identifier: DOID:12206
Synonyms: dengue haemorrhagic fever; DHF; hemorrhagic dengue; Philippine Hemorrhagic Fever; severe dengue; Singapore hemorrhagic fever
Parent terms: is a dengue disease
Evidence codes: IEA electronic annotation

Associated genes (13):
- cd209 (CD209 molecule): implicated via orthology, IEA based on CD209 (Hsa)
- il21 (interleukin 21): marker via orthology, IEA based on IL21 (Hsa)
- mhc1laa (major histocompatibility complex class I LAA): marker via orthology, IEA based on CD1D (Hsa)
- mhc1lba (major histocompatibility complex class I LBA): marker via orthology, IEA based on CD1D (Hsa)
- mhc1lca (major histocompatibility complex class I LCA): marker via orthology, IEA based on CD1D (Hsa)
- mhc1lea (major histocompatibility complex class I LEA): marker via orthology, IEA based on CD1D (Hsa)
- mhc1lfa (major histocompatibility complex class I LFA): marker via orthology, IEA based on CD1D (Hsa)
- slc6a4a (solute carrier family 6 member 4a): implicated via orthology, IEA based on SLC6A4 (Hsa)
- slc6a4b (solute carrier family 6 member 4b): implicated via orthology, IEA based on SLC6A4 (Hsa)
- tap2a (transporter associated with antigen processing, subunit type a): implicated via orthology, IEA based on TAP2 (Hsa)
- tap2c (transporter associated with antigen processing, subunit type c): implicated via orthology, IEA based on TAP2 (Hsa)
- tap2t (transporter associated with antigen processing, subunit type t, teleost specific): implicated via orthology, IEA based on TAP2 (Hsa)
- zgc:174904 (zgc:174904): implicated via orthology, IEA based on CD209 (Hsa)
